regulation of TORC2 signaling
Homo sapiens, Harmonizome dataset GO Biological Process Annotations 2025

Link: http://amigo.geneontology.org/amigo/term/GO:1903939
Set type: biological process
Association: gene-biological process associations from curated gene annotations
Measurement: association by literature curation

Genes (12):
RPS6KB1, OTUD7B, USP9X, GSK3B, PIH1D1, NCKAP1L, SIK3, DEPTOR, EP300, OTUD5, TBK1, ARMH4
